Organism: Homo sapiens
Source: Harmonizome dataset GeneRIF Biological Term Annotations
Set type: biological term
Association: gene-biological term associations from literature-supported statements describing functions of genes
Measurement: association by literature curation

Genes (317):
TSC2 VIPR2 JAK2 EZH2 KCNJ11 COL2A1 NAT2 ALDH7A1 CYP4V2 MTOR MKI67 TP53 PCDH19 GFAP CLCN1 AVP PKD2 IGLC2 DPYD FBN1 MET BRCA1 HPRT1 ASIC2 CDKN2A
RS1 MYCN PALB2 HOXB13 SLC6A12 LRRK2 POLG KRAS TNFRSF8 LCAT NUP214 BDNF MYBPC3 MYB MUC5AC ALK RAD51D JAM3 ATN1 OPA1 CEBPA CYP3A4 NPHP1 ACADVL C9orf72
ICAM1 ASPM SLC9A6 LY75 MSH6 PDCD1 KCNQ1 KCNH2 RYR1 COL4A1 UGT1A1 PRKCG KRT2 PMP22 OTC EPB41L3 TRPM1 ADAMTS13 RB1 CASR NKX2-5 BRCA2 VHL DICER1 MYH8
THOP1 HNF1A MYOC CYP4F2 CYP21A2 GJA1 NPC1 VKORC1 LRRTM1 MAPK3 F2R ABCB1 C19orf12 GSTP1 MT1X PROS1 TUBB4A FH BMPR2 MGMT NIPBL EPCAM MAPT TPMT TBX5
ERCC4 RARB AAA1 PON1 CC2D2A AVPR1A CYP2C9 APC FLCN TNNI3 KLK2 CHRNB2 EMD VIM CD36 MSH2 IDE CYP2D6 F2 BCKDHA CYP1B1 SNAP25 GNB1L NDP LIF
SORL1 LETMD1 GLA SCN2A SLC6A4 XRCC1 MVK ATP2C1 TGFBR3 PRODH PTEN TGFBR1 MUSK RET GPT SLC11A1 ESR1 VWF SCN5A DRD4 IMPDH2 ADRA2A L1CAM FGA HSD11B2
PRKAR1A STMN1 PGR MYH9 NPPB CHEK2 PAX4 NOD2 ATP7B CACNA1F AQP4 CYP1A1 SEPTIN9 KRIT1 LMNA VDR SLC22A12 MMP2 IDH2 PRPH2 BRAF ALDH2 ANKRD30A PCA3 HBA1
CEACAM5 RPE65 GPC3 CACNB2 HES7 CRP OXTR GALT PRTN3 MAPK1 CACNA1A EGFR DMPK TERT IGL CCL5 COL6A1 CHD7 NLN PIGA CDC73 CYP3A5 UBR1 CNGA3 GRM1
SHANK3 NRXN1 SCN4A F11 PNPO KIT DHCR7 COL4A5 TSPO DNMT3A KMT2D PDE4D ERBB2 DRD3 IGFBP1 KLK3 RHD GCK TMEFF2 ADIPOQ CABP4 MFN2 PPARA MEN1 ATXN2
DDC IFNL3 ITGAV SELP CLN3 THRB GJB6 MEFV PPBP SGCZ SCN1A KCNC3 COL3A1 SLC30A8 IDH1 PRKN CCR5 MUTYH ABCC6 IRS1 MTNR1A F5 GJB2 ADRB1 MPO
CHM CDA SMN1 CNTNAP2 ACTA2 CYP2B6 GFPT1 MTHFR IFNA1 CRTC2 MEF2A CFI TTR DRD2 HLA-B IL10 SDHB FCGR3A GAA SFRP2 HLA-DRB1 ACHE S100A9 NF1 GATA4
CRHR1 AQP2 CD38 KCNJ2 SLC6A3 MPZ ITGB3 OCA2 NOTCH3 CYP2C19 FOXL2 ATP1A2 GUCY2D SMN2 CNGB3 ABCA1 PMS2 GSTZ1 MMP9 RUBCNL IL15 CFTR GCH1 ITGAM MAP3K7
LOXL2 TGFBR2 FTL FMR1 STUB1 MLH1 CCM2 ETV5 SNCA EDN1 PITX2 SPAST PDX1 PHOX2B ABCA4 PDCD10 NFKB1

Set: testing
